Disease: INTELLECTUAL DEVELOPMENTAL DISORDER WITH SHORT STATURE, FACIAL ANOMALIES, AND SPEECH DEFECTS
Species: Rattus norvegicus
Database: Rat Genome Database disease ontology annotations
Description: IDDSFAS is caused by homozygous mutation in the FBXL3 gene on chromosome 13q22. (OMIM)
Identifier: DOID:9005631
Synonyms: IDDSFAS; Intellectual developmental disorder with short stature, facial anomalies, and speech defects; Intellectual disability, short stature, facial anomalies, and joint dislocations; Mental retardation, short stature, facial anomalies, and joint dislocations
Parent terms: is a intellectual disability; is a Facies; is a Joint Dislocations; is a Dwarfism
Evidence codes: ISO sequence orthology

Genes annotated directly (1):
- Fbxl3 (F-box and leucine-rich repeat protein 3): ISO from OMIM; ISO from ClinVar PMID:25741868
